Hemoglobin H Disease
Homo sapiens, Harmonizome dataset DisGeNET Gene-Disease Associations

Link: https://www.disgenet.org/browser/0/1/0/C3161174
Set type: disease
Association: gene-disease associations curated from genetic association studies
Measurement: genetic association by data aggregation from genome-wide association and other genetic association studies

Genes (27):
- AHSP (alpha hemoglobin stabilizing protein)
- AP5Z1 (adaptor related protein complex 5 subunit zeta 1)
- ATR (ATR checkpoint kinase)
- ATRX (ATRX chromatin remodeler)
- CDAN1 (codanin 1)
- COL9A1 (collagen type IX alpha 1 chain)
- COL9A2 (collagen type IX alpha 2 chain)
- COL9A3 (collagen type IX alpha 3 chain)
- COMP (cartilage oligomeric matrix protein)
- EPO (erythropoietin)
- FASTK (Fas activated serine/threonine kinase)
- HAMP (hepcidin antimicrobial peptide)
- HBA1 (hemoglobin subunit alpha 1)
- HBA2 (hemoglobin subunit alpha 2)
- HBB (hemoglobin subunit beta)
- HBG2 (hemoglobin subunit gamma 2)
- HBZ (hemoglobin subunit zeta)
- HFE (homeostatic iron regulator)
- HP (haptoglobin)
- KLF1 (KLF transcription factor 1)
- PMCH (pro-melanin concentrating hormone)
- PSMA5 (proteasome 20S subunit alpha 5)
- SCN8A (sodium voltage-gated channel alpha subunit 8)
- SEA (S13 erythroblastosis (avian) oncogene homolog)
- TFR2 (transferrin receptor 2)
- TPMT (thiopurine S-methyltransferase)
- TSPYL2 (TSPY like 2)
